# YANK3 (serine/threonine kinase 32C)

Organism: Homo sapiens
Source: KEA3, The Kinase Library library
Content: substrates predicted from peptide-array kinase motifs

Predicted substrates (823):
ABI1, ABRAXAS1, ACIN1, ACTR8, ADAR, ADARB1, ADCY5, ADD1, ADD2, ADD3, ADRA1D, ADRB1, AEBP2, AFAP1L1, AHCTF1, AICDA, AKAP12, AKAP5, AKNA, AKT1, ALDOA, ALKBH5, AMPH, ANK1, ANK3,
ANKRD33B, ANKRD34A, APBB2, APOBEC3B, APOBEC3G, APOBR, AQP2, ARAP3, ARCN1, AREL1, ARHGAP19, ARHGAP21, ARHGAP23, ARHGAP35, ARHGAP39, ARHGAP45, ARHGAP9, ARHGEF11, ARHGEF12, ARHGEF17, ARHGEF18, ARHGEF26, ARHGEF40, ARHGEF5, ARHGEF7,
ARID3A, ARL6IP4, ARPC5, ARPP21, ASAP1, ASAP2, ASH1L, ASPM, ATF1, ATF7, ATF7-NPFF, ATG4B, ATOSB, ATP1A1, ATP2B1, ATRX, AURKB, AURKC, BAG6, BAHD1, BARD1, BAZ1B, BCL2L11, BCL9L, BCLAF1,
BCLAF3, BCORL1, BECN1, BEGAIN, BICDL2, BIVM, BLTP1, BLTP2, BLVRA, BMP2K, BMPER, BOD1L1, BORCS6, BRCA1, BRD2, BRPF1, BRSK1, BRSK2, BRWD1, BRWD3, CABLES1, CACNA1C, CACNA1H, CAD, CAMKK1,
CAMSAP1, CAMSAP2, CAPRIN1, CARHSP1, CASK, CASKIN1, CASP3, CASP7, CASP9, CBARP, CCDC138, CCDC80, CCDC88B, CCM2L, CCNT1, CCNY, CCR5, CCR7, CD163L1, CDC25A, CDC25B, CDC27, CDC42BPA, CDCA2, CDCA7,
CDK13, CDKN1A, CDKN1B, CDR2L, CDX1, CENPA, CENPC, CEP128, CEP170, CFTR, CHCHD3, CHCHD6, CHD2, CHERP, CHKB, CIT, CLASP1, CLDN23, CLK1, CLK2, CLK3, CLK4, CLTA, COL16A1, COL17A1,
COPA, COPE, CRACDL, CRACR2B, CREB1, CREBBP, CRTC1, CRTC2, CRY1, CRYBG1, CSF2RB, CTDP1, CTDSPL2, CTNND1, CTR9, CUX1, CWC22, CYS1, DAB2IP, DAPK3, DAPP1, DCAF11, DDA1, DDX17, DDX20,
DDX39A, DDX41, DDX5, DEF6, DENND2B, DENND2C, DENND4C, DENND5B, DENND6A, DEPDC5, DEPTOR, DGAT1, DGUOK, DIDO1, DISP2, DLGAP1, DMXL1, DMXL2, DNAJC8, DNPH1, DNTTIP1, DOCK6, DOCK7, DROSHA, DSP,
DTL, DTWD2, DUOX1, DVL1, DVL2, DVL3, EEA1, EEPD1, EHBP1L1, EI24, EIF3A, EIF4B, ELFN1, EML4, EMSY, EP300, EPB41L4B, EPHA2, EPRS1, EPS8, EPS8L1, EPS8L2, EPSTI1, ERBB2, EXOC3L2,
EXOSC2, EXPH5, EZH2, FAM110A, FAM47A, FARP1, FARP2, FBXO41, FCAR, FGD3, FGD5, FHOD1, FHOD3, FKBP15, FLNC, FMNL1, FNBP1L, FOXO1, FOXP2, FRMD4B, FRMD8, FRMPD3, FRS2, FRY, FRYL,
FYCO1, GABRB1, GABRB3, GAS2L1, GCH1, GCOM1, GIT2, GJA1, GLUL, GNA12, GNA13, GOLGA3, GP1BA, GPATCH2, GPR15, GPR161, GPSM2, GRID2IP, GRIP1, GRIP2, GRK7, GRN, GRWD1, GSN, GTF2I,
GTF3C1, GTSE1, HEATR3, HECTD1, HECTD3, HEPH, HERC1, HEXIM1, HID1, HIVEP1, HIVEP2, HMBOX1, HNRNPL, HNRNPM, HOXB4, HPS5, HSD17B11, HSP90AB1, HSPA8, HSPG2, HYCC1, IER2, IFT43, IGF1R, IL2RA,
ILF3, INCENP, INF2, ING5, INPP5D, INTS1, IQGAP2, IRAG1, IRF2BP2, IRF2BPL, IRS1, IRS2, ITPR1, ITPR3, JAKMIP3, KANK2, KAT6A, KCNAB1, KCNAB2, KCNH2, KCNJ16, KCNK2, KCNK3, KCNK5, KCNK9,
KCNN2, KCNQ1, KCNQ2, KCTD15, KCTD8, KDM1A, KDM2B, KDM5A, KIDINS220, KIF13B, KIF19, KIF2A, KIF2C, KIF4A, KIFC1, KIT, KLC2, KLC4, KLHL11, KMT2A, KMT2B, KNL1, LAD1, LAG3, LARP1,
LARP4B, LATS2, LBH, LBHD2, LEMD2, LIMCH1, LIMK2, LMBRD2, LMNA, LMNB1, LMO7, LRCH3, LRCH4, LRRFIP2, LTB4R2, LTF, LUC7L, LUC7L2, LYAR, LYL1, LYST, MAD2L1, MADD, MAP3K11, MAP3K3,
MAP3K7, MAP4K1, MAP4K4, MAP6, MAPKAP1, MARK1, MAST1, MATR3, MBD1, MCF2L, MCM5, MCTP2, MDM4, MED14, MEFV, MELK, MEPCE, MICAL3, MICALL1, MIDEAS, MIIP, MINK1, MIP, MISP, MITF,
MKI67, MPHOSPH8, MRM2, MS4A1, MTCL1, MTMR10, MVB12A, MXRA5, MYCT1, MYD88, MYH15, MYH2, MYO10, MYO1E, MYO1F, MYO7B, MYO9A, MYO9B, NAB2, NAV1, NCAPH, NCF1, NCOA6, NCOR1, NCOR2,
NDE1, NEDD4L, NELFA, NEU3, NF2, NFATC4, NHS, NHSL2, NHSL3, NIFK, NIN, NIT2, NKAP, NOP2, NOTCH4, NRDC, NSD2, NSD3, NSMCE4A, NUMA1, NUP107, NUP133, NXF1, OBSCN, OFD1,
ORAI1, OSBPL10, OSBPL5, OSBPL6, OTOP3, OXR1, P2RY8, P4HA1, PABIR1, PABIR2, PAK3, PALLD, PARD3, PARP10, PBRM1, PCLO, PCNT, PDE3A, PDE3B, PDE4A, PDE4B, PDE4C, PDE4D, PDE4DIP, PDE7A,
PDE8A, PDE8B, PDIA6, PDLIM2, PELI1, PEX1, PFKFB2, PFKFB3, PFKM, PFN1, PHB2, PHF14, PHF20, PHF24, PHF3, PHF8, PHKA1, PHKB, PHLDB1, PIGX, PIK3R5, PIMREG, PIN1, PIP5K1A, PIP5K1C,
PITPNM1, PKD2, PKN1, PKN2, PKN3, PKP1, PKP3, PLCD3, PLCG1, PLCG2, PLCL1, PLCL2, PLD1, PLEC, PLEKHA3, PLEKHA6, PLEKHA7, PLEKHF1, PLEKHG2, PLEKHM3, PLIN1, PLIN5, PLK1, PLPP6, PLPP7,
PLXNB1, PML, PNISR, PNN, POLR2M, POLR3C, POLR3D, POU3F2, PPARGC1A, PPDPF, PPFIA3, PPFIBP1, PPHLN1, PPIG, PPIP5K2, PPP1R12A, PPP1R12B, PPP1R12C, PPP1R13L, PPP1R3G, PPP2R5C, PPP2R5D, PPP6R3, PREX1, PRICKLE3,
PRKAG2, PRKAR2A, PRKAR2B, PRKCA, PRKDC, PROSER2, PRPF38B, PRRC2A, PSMA1, PTGFRN, PTK6, PTPN12, PTPN5, PUS7L, PXN, PYGB, PYGL, PYGM, QARS1, R3HDM1, RAB11FIP3, RAB1A, RAB1B, RAB35, RAB3A,
RAB3B, RAB3C, RAB3D, RAB3IL1, RAB42, RAB8A, RAB8B, RABEP1, RAPGEF2, RAPGEF6, RARA, RARG, RASAL2, RASD2, RASGRP2, RASGRP4, RASSF1, RBM12B, RBM15B, RBM17, RBM39, RBM5, RBM8A, RBSN, RCSD1,
RECQL4, RECQL5, REEP3, REEP4, REM2, RET, RFX7, RGL2, RGS18, RGS19, RHBDF2, RIF1, RIMS2, RIN1, RIPOR2, RIPOR3, RITA1, RNF157, RNF168, RNF217, ROBO3, ROCK2, RPL18A, RPL7L1, RPS2,
RPS6, RPTOR, RRBP1, RSBN1, RSF1, RTF1, RTKN, RUNDC3A, RUNX2, RUNX3, RWDD2B, S1PR1, SACK1B, SACK1G, SACK1H, SAFB2, SALL3, SAMD9, SAPCD2, SART1, SASH1, SBNO1, SBSPON, SCAF1, SCAF11,
SCN7A, SEC23A, SEMA4B, SENP7, SETD1A, SETD2, SETMAR, SF1, SF3B1, SGO1, SGO2, SH2D3A, SH3KBP1, SH3PXD2A, SHANK3, SHROOM3, SIK2, SIPA1, SIPA1L1, SIPA1L2, SIPA1L3, SLA, SLAIN2, SLC12A5, SLC20A1,
SLC4A4, SLC66A2, SLC6A15, SLC8B1, SLC9A1, SLC9A3, SLC9A5, SLK, SLX9, SMARCB1, SMCR8, SON, SPEG, SPEN, SPICE1, SPIRE1, SPTB, SQSTM1, SRC, SRCAP, SRCIN1, SRGAP2, SRRM2, SRSF1, SRSF10,
SRSF2, SRSF3, SRSF4, SRSF8, SSH2, SSH3, SSTR5, SSX2IP, STAG2, STAMBP, STAR, STK10, STK11, STK11IP, STMN1, STMN2, STON2, STYXL2, SUGP2, SUN2, SUPT16H, SUPT6H, SVIL, SYNE1, SYNE2,
SYNPO, TACC2, TAL1, TASOR2, TBC1D30, TBC1D4, TCF20, TDRD3, TERF1, TERF2IP, TEX2, TFE3, TFEB, TGFB1I1, TH, THOC5, THSD1, TJP1, TJP2, TMEM123, TMEM131, TMEM201, TMEM237, TMIGD2, TNIK,
TNNI3, TNRC18, TNRC6B, TNS1, TOPORS, TOR1AIP1, TOR4A, TP53, TP53RK, TPH1, TRA2A, TRA2B, TRAF2, TRAPPC14, TRIM2, TRIM24, TRIM3, TRIM56, TRIO, TRIP10, TRPC3, TRPC6, TRPM7, TRPS1, TRPV1,
TSC2, TTN, TUSC2, TWIST1, U2SURP, UBE3A, UIMC1, UNC119B, URI1, USP34, USP35, USP36, USP40, USP6NL, VANGL1, VAV2, VIPAS39, VIPR2, VIRMA, VTN, WDHD1, WDR62, WIPF1, WNK1, WRNIP1,
YJU2B, YLPM1, YWHAB, YWHAG, YWHAZ, ZBTB21, ZC3H13, ZC3H18, ZC3HAV1, ZCCHC17, ZFC3H1, ZFP36L1, ZFP91, ZMYM4, ZNF106, ZNF202, ZNF318, ZNF337, ZNF385B, ZNF609, ZNF691, ZNF839, ZRANB1
